Organism: Homo sapiens
Source: Harmonizome dataset HMDB Metabolites of Enzymes
Set type: metabolite
Association: protein-metabolite associations by manual literature curation
Measurement: association by literature curation

Genes (34):
APOA1, LIPE, CEL, PNPLA3, CPT1B, MOGAT1, MTTP, PNLIPRP2, LIPF, PNLIPRP1, LIPG, CPT1A, MOGAT3, CES1, CD36, CETP, APOC3, LPL, P4HB, APOA5, PLB1, LIPC, CPT2, LIPA, APOE,
DGAT2, MOGAT2, DGAT1, MGLL, SLC27A1, PNLIP, PNPLA4, APOB, APOA4

Gene list: TG(14:0/20:2n6/22:2(13Z,16Z))
Link: http://www.hmdb.ca/metabolites/HMDB42591
